Organism: Homo sapiens
Source: Harmonizome dataset HMDB Metabolites of Enzymes
Set type: metabolite
Association: protein-metabolite associations by manual literature curation
Measurement: association by literature curation

Genes (34):
- APOA1 (apolipoprotein A1)
- APOA4 (apolipoprotein A4)
- APOA5 (apolipoprotein A5)
- APOB (apolipoprotein B)
- APOC3 (apolipoprotein C3)
- APOE (apolipoprotein E)
- CD36 (CD36 molecule (CD36 blood group))
- CEL (carboxyl ester lipase)
- CES1 (carboxylesterase 1)
- CETP (cholesteryl ester transfer protein)
- CPT1A (carnitine palmitoyltransferase 1A)
- CPT1B (carnitine palmitoyltransferase 1B)
- CPT2 (carnitine palmitoyltransferase 2)
- DGAT1 (diacylglycerol O-acyltransferase 1)
- DGAT2 (diacylglycerol O-acyltransferase 2)
- LIPA (lipase A, lysosomal acid type)
- LIPC (lipase C, hepatic type)
- LIPE (lipase E, hormone sensitive type)
- LIPF (lipase F, gastric type)
- LIPG (lipase G, endothelial type)
- LPL (lipoprotein lipase)
- MGLL (monoglyceride lipase)
- MOGAT1 (monoacylglycerol O-acyltransferase 1)
- MOGAT2 (monoacylglycerol O-acyltransferase 2)
- MOGAT3 (monoacylglycerol O-acyltransferase 3)
- MTTP (microsomal triglyceride transfer protein)
- P4HB (prolyl 4-hydroxylase subunit beta)
- PLB1 (phospholipase B1)
- PNLIP (pancreatic lipase)
- PNLIPRP1 (pancreatic lipase related protein 1)
- PNLIPRP2 (pancreatic lipase related protein 2 (gene/pseudogene))
- PNPLA3 (patatin like domain 3, 1-acylglycerol-3-phosphate O-acyltransferase)
- PNPLA4 (patatin like domain 4, phospholipase and triacylglycerol lipase)
- SLC27A1 (solute carrier family 27 member 1)

Set: TG(18:2(9Z,12Z)/18:4(6Z,9Z,12Z,15Z)/18:2(9Z,12Z))
Link: http://www.hmdb.ca/metabolites/HMDB52756
